Gene list: Hepatic Stellate Cells in non-Alcoholic Fatty Liver Disease
Species: Homo sapiens
Database: Enrichr library Elsevier Pathway Collection
Set type: genes taking part in a curated pathway
Resource: http://www.transgene.ru/disease-pathways/

Genes (55):
- CCL2 (C-C motif chemokine ligand 2)
- CDH1 (cadherin 1)
- COL1A1 (collagen type I alpha 1 chain)
- CXCL8 (C-X-C motif chemokine ligand 8)
- EGF (epidermal growth factor)
- EGFR (epidermal growth factor receptor)
- EGR1 (early growth response 1)
- ELK1 (ETS transcription factor ELK1)
- ELK4 (ETS transcription factor ELK4)
- EP300 (EP300 lysine acetyltransferase)
- ERBB2 (erb-b2 receptor tyrosine kinase 2)
- FN1 (fibronectin 1)
- FOS (Fos proto-oncogene, AP-1 transcription factor subunit)
- GRB2 (growth factor receptor bound protein 2)
- HIF1A (hypoxia inducible factor 1 subunit alpha)
- IL1A (interleukin 1 alpha)
- IL6 (interleukin 6)
- IRAK1 (interleukin 1 receptor associated kinase 1)
- IRAK4 (interleukin 1 receptor associated kinase 4)
- JAK2 (Janus kinase 2)
- JUN (Jun proto-oncogene, AP-1 transcription factor subunit)
- KLF6 (KLF transcription factor 6)
- MAP2K1 (mitogen-activated protein kinase kinase 1)
- MAP2K2 (mitogen-activated protein kinase kinase 2)
- MAP3K14 (mitogen-activated protein kinase kinase kinase 14)
- MAP3K7 (mitogen-activated protein kinase kinase kinase 7)
- MAPK1 (mitogen-activated protein kinase 1)
- MAPK3 (mitogen-activated protein kinase 3)
- MAPKAPK2 (MAPK activated protein kinase 2)
- MMP13 (matrix metallopeptidase 13)
- MMP14 (matrix metallopeptidase 14)
- MMP2 (matrix metallopeptidase 2)
- MMP9 (matrix metallopeptidase 9)
- MYD88 (MYD88 innate immune signal transduction adaptor)
- NFKBIA (NFKB inhibitor alpha)
- PDGFA (platelet derived growth factor subunit A)
- PDGFB (platelet derived growth factor subunit B)
- PDGFRA (platelet derived growth factor receptor alpha)
- PDGFRB (platelet derived growth factor receptor beta)
- PLAU (plasminogen activator, urokinase)
- PTPN11 (protein tyrosine phosphatase non-receptor type 11)
- RAF1 (Raf-1 proto-oncogene, serine/threonine kinase)
- SHC1 (SHC adaptor protein 1)
- SOS1 (SOS Ras/Rac guanine nucleotide exchange factor 1)
- SRC (SRC proto-oncogene, non-receptor tyrosine kinase)
- SRF (serum response factor)
- STAT3 (signal transducer and activator of transcription 3)
- TGFA (transforming growth factor alpha)
- TGFB1 (transforming growth factor beta 1)
- TGFBR1 (transforming growth factor beta receptor 1)
- TIMP1 (TIMP metallopeptidase inhibitor 1)
- TIRAP (TIR domain containing adaptor protein)
- TLR4 (toll like receptor 4)
- TNF (tumor necrosis factor)
- TRAF6 (TNF receptor associated factor 6)
